# submucous

Organism: Homo sapiens
Source: Harmonizome dataset GeneRIF Biological Term Annotations
Set type: biological term
Association: gene-biological term associations from literature-supported statements describing functions of genes
Measurement: association by literature curation

Genes (27):
BIRC5, BMP7, CYP1A1, CYP2E1, FGF2, FHIT, GSTM1, GSTT1, HBB, HEPH, HIF1A, IL10, KRT18, KRT8, MDM2, MIR205, MMP2, MMP3, MMP9, MN1, OXT, PAEP, TGFB1, TGFB3, TGM2,
TWIST1, ZEB1
